Curated Gene Ontology annotations of one organism
Evidence codes: ISS sequence or structural similarity

cytoplasm (cellular component, GO:0005737)
- nme2 (Nucleoside diphosphate kinase B): located in, ISS

nucleus (cellular component, GO:0005634)
- nme2: located in, ISS

nucleoside triphosphate biosynthetic process (biological process, GO:0009142)
- nme2: involved in, ISS

kinase activity (molecular function, GO:0016301)
- nme2: enables, ISS (has input L-threonine residue; has output O-phosphonato-L-threonine(2-) residue; has input L-serine residue; has output O-phospho-L-serine(2-) residue)

nucleoside diphosphate kinase activity (molecular function, GO:0004550)
- nme2: enables, ISS; enables, ISS (has input dTDP(3-); has output dTTP(4-))

protein histidine kinase activity (molecular function, GO:0004673)
- nme2: enables, ISS

Organism: Merluccius productus
